lipid carrier activity
Homo sapiens, Gene Ontology annotations

Directly binding to a specific lipid and delivering it either to an acceptor molecule or to a specific location.

Identifier: GO:0005319
Parent terms: is a molecular carrier activity
Child terms with annotated genes: lipid transfer activity (84); intramembrane lipid carrier activity (59); lipid chaperone activity (2)
Aspect: molecular function
Evidence codes: IBA biological aspect of ancestor; IDA direct assay; IEA electronic annotation; NAS non-traceable author statement; TAS traceable author statement

Genes annotated directly (18):
- ABCA3 (ATP binding cassette subfamily A member 3): enables, TAS; IBA
- ABCA5 (ATP binding cassette subfamily A member 5): enables, TAS; IBA
- ABCA12 (ATP binding cassette subfamily A member 12): enables, IDA (occurs in keratinocyte; occurs in outer epithelium; has input glucosylceramide) PMID:16007253; TAS; IBA
- MTTP (microsomal triglyceride transfer protein): enables, TAS; IEA
- APOL3 (apolipoprotein L3): enables, TAS PMID:10233894
- APOM (apolipoprotein M): enables, IDA PMID:16682745; IBA
- SLCO2A1 (solute carrier organic anion transporter family member 2A1): enables, TAS PMID:8787677
- PITPNM2 (phosphatidylinositol transfer protein membrane associated 2): enables, IDA (part of 1-phosphatidyl-1D-myo-inositol 4,5-bisphosphate biosynthetic process; part of positive regulation of phospholipid transport; occurs in cytoplasmic side of plasma membrane) PMID:25887399
- CFHR4 (complement factor H related 4): enables, TAS PMID:9038172
- APOA2 (apolipoprotein A2): enables, IDA PMID:1606170
- NPC2 (NPC intracellular cholesterol transporter 2): enables, IDA (part of lysosome to ER cholesterol transport; has input cholesterol; has output cholesterol) PMID:18772377
- APOE (apolipoprotein E): enables, IDA PMID:17305370
- APOF (apolipoprotein F): enables, TAS PMID:6816269
- APOC4 (apolipoprotein C4): enables, TAS PMID:8530039
- SFTPA1 (surfactant protein A1): enables, TAS PMID:2995821
- APOD (apolipoprotein D): enables, NAS PMID:3453108
- GM2A (ganglioside GM2 activator): enables, IBA; IEA
- APOA4 (apolipoprotein A4): enables, TAS PMID:3080432

Genes annotated directly: enables, TAS (10):
STARD10, FABP3, FABP7, FABP1, FABP6, FABP2, FABP9, FABP12, FABP4, FABP5

Genes annotated directly: enables, IEA (5):
- APOA1 (apolipoprotein A1)
- APOB (apolipoprotein B)
- APOLTP (apolipoprotein lipid transfer particle homolog)
- ATP8B1 (ATPase phospholipid transporting 8B1)
- NPC1 (NPC intracellular cholesterol transporter 1)

Genes annotated directly: enables, IBA (6):
- ABCA10 (ATP binding cassette subfamily A member 10)
- ABCA9 (ATP binding cassette subfamily A member 9)
- ABCA13 (ATP binding cassette subfamily A member 13)
- ABCA8 (ATP binding cassette subfamily A member 8)
- ABCA6 (ATP binding cassette subfamily A member 6)
- ABCA2 (ATP binding cassette subfamily A member 2)

Further genes annotated to more specific terms (119):
- GLTPD2 (glycolipid transfer protein domain containing 2)
- PTCH1 (patched 1)
- CETP (cholesteryl ester transfer protein)
- ATG2A (autophagy related 2A)
- PTCH2 (patched 2)
- PDZD8 (PDZ domain containing 8)
- ANO4 (anoctamin 4)
- ESYT1 (extended synaptotagmin 1)
- STARD5 (StAR related lipid transfer domain containing 5)
- PITPNC1 (phosphatidylinositol transfer protein cytoplasmic 1)
- STARD7 (StAR related lipid transfer domain containing 7)
- XKR9 (XK related 9)
- ABCG1 (ATP binding cassette subfamily G member 1)
- SCP2 (sterol carrier protein 2)
- OSBPL5 (oxysterol binding protein like 5)
- VAT1 (vesicle amine transport 1)
- OSBPL11 (oxysterol binding protein like 11)
- VDAC2 (voltage dependent anion channel 2)
- GRAMD1C (GRAM domain containing 1C)
- PCTP (phosphatidylcholine transfer protein)
- BLTP1 (bridge-like lipid transfer protein family member 1)
- PRELID1 (PRELI domain containing 1)
- PITPNA (phosphatidylinositol transfer protein alpha)
- CDC50B (cell division cycle 50 P4-ATPase accessory subunit B)
- XKR4 (XK related 4)
- SERINC2 (serine incorporator 2)
- TRIAP1 (TP53 regulated inhibitor of apoptosis 1)
- OSBPL6 (oxysterol binding protein like 6)
- PHETA1 (PH domain containing endocytic trafficking adaptor 1)
- CPTP (ceramide-1-phosphate transfer protein)
- PRELID3B (PRELI domain containing 3B)
- ATP8B2 (ATPase phospholipid transporting 8B2)
- ATP11B (ATPase phospholipid transporting 11B (putative))
- ATP8A2 (ATPase phospholipid transporting 8A2)
- ATP8A1 (ATPase phospholipid transporting 8A1)
- PLSCR1 (phospholipid scramblase 1)
- SPNS2 (SPNS lysolipid transporter 2, sphingosine-1-phosphate)
- TMEM63B (transmembrane protein 63B)
- MFSD2A (MFSD2 lysolipid transporter A, lysophospholipid)
- ANO7 (anoctamin 7)
- ATP9A (ATPase phospholipid transporting 9A)
- CIDEC (cell death inducing DFFA like effector c)
- STARD4 (StAR related lipid transfer domain containing 4)
- XKR8 (XK related 8)
- CIDEA (cell death inducing DFFA like effector a)
- CERT1 (ceramide transporter 1)
- TTPA (alpha tocopherol transfer protein)
- PITPNB (phosphatidylinositol transfer protein beta)
- OSBPL2 (oxysterol binding protein like 2)
- HSD17B13 (hydroxysteroid 17-beta dehydrogenase 13)
- TSPO (translocator protein)
- ATP10B (ATPase phospholipid transporting 10B (putative))
- STARD3 (StAR related lipid transfer domain containing 3)
- PLSCR4 (phospholipid scramblase 4)
- ATG9B (autophagy related 9B)
- ATP9B (ATPase phospholipid transporting 9B)
- TIPE3 (TNF alpha induced protein 8 like 3)
- HILPDA (hypoxia inducible lipid droplet associated)
- VPS13D (vacuolar protein sorting 13 homolog D)
- ABCA1 (ATP binding cassette subfamily A member 1)
- PSAP (prosaposin)
- OSBPL7 (oxysterol binding protein like 7)
- ANO3 (anoctamin 3)
- GLTP (glycolipid transfer protein)
- PHETA2 (PH domain containing endocytic trafficking adaptor 2)
- ANO6 (anoctamin 6)
- OSBPL3 (oxysterol binding protein like 3)
- PITPNM3 (PITPNM family member 3)
- PLSCR5 (phospholipid scramblase family member 5)
- PLTP (phospholipid transfer protein)
- OSBPL9 (oxysterol binding protein like 9)
- APOA5 (apolipoprotein A5)
- PLEKHA3 (pleckstrin homology domain containing A3)
- ABCG8 (ATP binding cassette subfamily G member 8)
- GRAMD1B (GRAM domain containing 1B)
- ATP10A (ATPase phospholipid transporting 10A (putative))
- PRELID3A (PRELI domain containing 3A)
- PLEKHJ1 (pleckstrin homology domain containing J1)
- OSBP (oxysterol binding protein)
- ATP10D (ATPase phospholipid transporting 10D (putative))
- GRAMD1A (GRAM domain containing 1A)
- CLN3 (CLN3 lysosomal/endosomal transmembrane protein, battenin)
- STAR (steroidogenic acute regulatory protein)
- ANO9 (anoctamin 9)
- PITPNM1 (phosphatidylinositol transfer protein membrane associated 1)
- ARV1 (ARV1 fatty acid homeostasis modulator)
- ABCB1 (ATP binding cassette subfamily B member 1)
- OSBPL8 (oxysterol binding protein like 8)
- ATG9A (autophagy related 9A)
- PRELID2 (PRELI domain containing 2)
- RFT1 (RFT1 glycolipid translocator homolog)
- PLSCR3 (phospholipid scramblase 3)
- ATP8B4 (ATPase phospholipid transporting 8B4 (putative))
- ATP11A (ATPase phospholipid transporting 11A)
- PLEKHA8 (pleckstrin homology domain containing A8)
- VPS13A (vacuolar protein sorting 13 homolog A)
- VMP1 (vacuole membrane protein 1)
- BLTP3B (bridge-like lipid transfer protein family member 3B)
- SERINC3 (serine incorporator 3)
- ATP8B3 (ATPase phospholipid transporting 8B3)
- PLEKHA8P1 (pleckstrin homology domain containing A8 pseudogene 1)
- ABCB4 (ATP binding cassette subfamily B member 4)
- CLPTM1L (CLPTM1 like)
- TMEM41B (transmembrane protein 41B)
- PLSCR2 (phospholipid scramblase 2)
- ABCA4 (ATP binding cassette subfamily A member 4)
- C2CD2L (C2CD2 like)
- ABCG5 (ATP binding cassette subfamily G member 5)
- OSBPL10 (oxysterol binding protein like 10)
- SERINC5 (serine incorporator 5)
- ATG2B (autophagy related 2B)
- ATP11C (ATPase phospholipid transporting 11C (ATP11C blood group))
- ABCA7 (ATP binding cassette subfamily A member 7)
- CIDEB (cell death inducing DFFA like effector b)
- OSBPL1A (oxysterol binding protein like 1A)
- CDC50A (cell division cycle 50 P4-ATPase accessory subunit A)
- MFSD2B (MFSD2 lysolipid transporter B, sphingolipid)
- VPS13C (vacuolar protein sorting 13 homolog C)
- NME4 (NME/NM23 nucleoside diphosphate kinase 4)
